PMC8851282-mmc3.xlsx-sat Doxo CDKN1A up-Gene Name
Homo sapiens, Enrichr library Rummagene signatures

Study: PMC8851282
Set type: gene sets mined from supplementary tables of open-access papers
Resource: https://rummagene.com/

Labelled up (196):
SYAP1, EGR1, CUEDC2, CDKN2C, ERH, EFHD1, MSMO1, MT1X, ASB5, POU3F1, SOX10, FBXW2, NDRG1, PSMD7, GAL, TMED10, SLC9A8, PRNP, CALM2, U2AF1, DDX1, ARPC1B, FXYD6P3, HMGB2, MT-ND3,
SKP1, MBP, RASAL2, NCMAP, ARF6, PLP1, ARPC2, FXYD6, CSDE1, YTHDF2, TSC22D2, MTPN, TSPAN15, GPM6B, B2M, CNKSR3, CHMP4BP1, METAP2, KLF9, STMN1, NFKBIA, MYL6, RELN, CHMP4B, TIMP3,
SAP18, PLPP1, CAV1, ATP5PD, TUBB, SUB1, DYNLL1, ANKRA2, GGA1, GABARAPL1, BPTF, MPZ, VAPA, SAT1, YWHAZ, UQCR10, H3-3A, RNF7, TYMS, SNRPE, GMNN, HNRNPAB, H3-5, RGCC, MAPRE1,
PCBP1, MAT2A, NDFIP2, S100B, PPWD1, KIF5B, GABARAPL2, ETS2, ANTKMT, ATP1B3, CD63, ARPC1A, DBI, NR4A2, UBE2S, SEMA3B, VRK3, CDKN1A, MRPL52, COX6B1, SYNGR1, WDR89, ATP1A1, AP3S1, H2AX,
CAMK2N1, HMGCR, CD9, MXD3, ODC1, ACOT13, AKAP9, PMP22, DRP2, ARPP19, CSTB, IER5, MYOD1, PPP1R9A, ANGPTL4, HSP90AA1, CDC42EP4, ADAMTS9, RHOQ, YWHAH, PRKAB2, CYSTM1, HIRIP3, PTPRE, SLC41A1,
TRA2A, IL10RB, SLC3A2, ATP5MC3, EIF4EBP1, MAFF, ATXN2L, CD200, PITX2, CFL1, H1-4, CRABP2, MICOS10, PISD, SERPINE2, RBMS1, MT2A, ITGB8, FUCA1, HSPA9, FOXP1, CENPM, SPACDR, SOWAHC, CRYAB,
APLP2, NHP2, RBFOX2, HEY1, VWA1, FAM110B, ANAPC13, FXYD3, EIF6, HMOX1, PLPP3, GABARAPL3, REEP5, HMGCS1, HSP90AA4P, QKI, CREBBP, NKTR, SMIM7, UBE2B, RPF1, H2AZ1, UBL3, NDUFA12, COG4,
ANKRD13C, HSPE1, BUB3, EIF5B, NELFE, ZNF638, TOMM7, SLC7A1, MCL1, MARCKSL1, PLAAT3, HBEGF, SEC11C, GATM, SPC25, MIA3, HSPA1B, VCAM1, SLC7A11, PRPF38B, MTHFD2L
